Disease: extrinsic cardiomyopathy
Species: Xenopus tropicalis
Database: Alliance of Genome Resources disease annotations
Description: A cardiomyopathy that is characterized by the pathology occurring outside of the myocardium.
Identifier: DOID:3978
Parent terms: is a cardiomyopathy
Child terms with annotated genes: alcoholic cardiomyopathy (5); myocarditis (47)
Evidence codes: IEA electronic annotation

Associated genes (2):
- ccn1 (cellular communication network factor 1): marker via orthology, IEA based on CCN1 (Hsa)
- pfkfb3 (6-phosphofructo-2-kinase/fructose-2,6-biphosphatase 3): implicated via orthology, IEA based on Pfkfb3 (Mmu)

Further genes annotated to more specific terms (51):
ace, adam17, adrb2, arc3, casp3.2, cav1, cav2, cd40, cd40lg, ctla4, cxcl10, cxcl9, cxcr3.2, cyp11b1, egfr, fgl2, foxp3, gja1, gsn, hamp, hmgb1, hspa5, icos, il10, il6,
itgb2, kcna5, LOC100485637, LOC100494743, LOC100494903, LOC108644500, mhc2-dab, mif, nos1, ppa1, ppa2, pparg, ptgds, ptger4, rorc, rps6, rxra, sirt1, slc25a4, smad3, stat6, tnfrsf11a, tnfrsf11b, tnfsf11, vcam1,
XB5909790
